# perinuclear

Organism: Homo sapiens
Source: Harmonizome dataset GeneRIF Biological Term Annotations
Set type: biological term
Association: gene-biological term associations from literature-supported statements describing functions of genes
Measurement: association by literature curation

Genes (113):
MET, RAB27A, EIF4A2, MLC1, CTCF, TMED10, PDPK1, LOXL2, PLA2G4A, CRYAB, EHD1, ZW10, ANXA7, CLU, APOB, TRPV4, HPS3, LGALS3, ARRB2, COMT, LMAN1, TNFRSF1B, WWOX, AKT1, BROX,
HOXA4, EGFR, TMEM18, SYNE3, TPR, EIF4G1, DYNC1H1, NEU1, PINK1, BST2, GJB6, CENPF, INTS13, FIS1, PARP1, PKP4, CYB5R3, KIF3A, TOR1A, RAB11FIP5, NOX4, HGF, AP2A1, CTSL, MYO5A,
RAP1A, TBXA2R, PTK2, CAV1, KTN1, GLUL, RHOA, FTMT, RAB26, SYT7, G6PC1, TGM2, HTT, GJA8, IGF1R, NEU3, PPARA, LIMK1, ELOVL5, SLC2A4, RPLP2, BAP1, MICALL1, PREP, ALK,
KIF3B, NEK1, CMYA5, SPAST, PRKCD, BICD2, TREX1, PTPN1, CLASP2, PTH, IKBKB, PTPN6, PDE4A, PYCARD, TNF, ABCB6, FEZ1, SRC, BIRC7, RAB11A, DES, EIF4G2, BAD, DMPK, CYBB,
ARHGAP21, GFAP, MLPH, SUN2, RAB7A, BAX, HIF1A, HPS5, PRKN, CTNNB1, SUMO1, RPLP1, BCL10
